Organism: Homo sapiens
Source: DSigDB
Evidence: approved drug, ChEMBL activity

Targets (1):
- KCNH2 (potassium voltage-gated channel subfamily H member 2): Potency 14125.4 nM

Compound: DEXBROMPHENIRAMINE MALEATE
